autosomal dominant distal hereditary motor neuronopathy 5
Homo sapiens, DISEASES (Jensen lab), knowledge channel; confidence from 1 to 5

An autosomal dominant distal hereditary motor neuronopathy that is characterized by onset of distal muscle weakness and atrophy predominantly affecting the upper limbs in the first few decades of life and that has material basis in heterozygous mutation in the GARS gene on chromosome 7p14.

Identifier: DOID:0111203
Synonyms: DHMN5; DHMN5A; DHMN-V; DHMN VA; distal hereditary motor neuronopathy, Harding type VA; distal hereditary motor neuronopathy type 5
Parent terms: is a autosomal dominant distal hereditary motor neuronopathy

Genes annotated directly (3):
- BSCL2 (BSCL2 lipid droplet biogenesis associated, seipin): confidence 5, MedlinePlus
- GARS1 (glycyl-tRNA synthetase 1): confidence 5, MedlinePlus
- REEP1 (receptor accessory protein 1): confidence 5, MedlinePlus
